# PMC9634726-Table2.XLS-Intersect DOWN DEG-PLEKHB1

Organism: Homo sapiens
Source: Enrichr library Rummagene signatures
Set type: gene sets mined from supplementary tables of open-access papers
Resource: https://rummagene.com/

Labelled down (80):
STC1, FAM186B, FGF11, ATF4, MT2A, SLPI, AQP9, PPBP, S100A8, GPR157, NR4A3, RHOD, CDNF, BNC2, S100A9, TFCP2L1, UCHL1, BDNF, PERM1, ACOX2, SLC38A3, ATP2B2, BHMT2, SERPINA5, PLA2G7,
PPP1R27, APLN, PKP1, CITED4, FCGR3A, TUBB1, EIF4EBP3, HTR2A, GAS2L2, PPARGC1A, IRX3, MAFF, MOGAT1, LBP, ATF3, KCNA5, LPL, STIMATE, FBXO6, HBA1, DAAM2, MT1X, INPP5J, IMPA2, RPH3AL,
PWWP2B, IRX6, PDLIM2, SLC38A1, PSTPIP2, PRKAG2, NINJ2, MYH14, APOB, NPTX2, FCGR3B, FHOD1, HBA2, PTPRR, LRRC20, DMGDH, SLC16A3, MCMDC2, CLIC6, SLC26A9, TOGARAM2, CFAP46, HSPA4L, KLHL34, CKMT2,
LRRC52, OR51E1, POMC, THNSL1, SNAI3

Study: PMC9634726
